Transcription factor: PRDM15 (PR/SET domain 15)
Species: Homo sapiens
Database: DoRothEA, low-confidence levels D and E
Confidence scale: A (highest, curated) to E (lowest, predicted from motifs or co-expression)

Confidence E, positive mode of regulation (378):
ABCA7, ABCC10, ABCD4, ACIN1, ACTR5, ADPGK, AKAP17A, AKAP8, ALKBH6, ANAPC1, ANAPC2, ANKLE2, ANKRD52, ANKS6, ARFGAP1, ARFIP2, ARHGEF1, ASXL1, ATAD3B, ATG4B, ATP13A1, ATP6V0A2, ATP6V1H, ATR, ATXN2L,
BAX, BAZ2A, BRD9, BTAF1, BUD23, C2CD2L, C2CD3, CAD, CCAR1, CCDC57, CCDC88C, CCNL2, CDK13, CDK5RAP1, CELF1, CELSR3, CEP164, CEP85, CHDH, CHFR, CHMP4A, CIAO1, CLASRP, CLCN7, CMTR1,
CNOT3, CPSF4, CRAMP1, CRTC2, CTTN, CUL9, CWC25, CXXC1, DAZAP1, DCAF4, DCUN1D2, DDHD1, DDX23, DDX39A, DDX39B, DDX51, DDX55, DDX56, DELE1, DENND4B, DGCR8, DHX16, DHX37, DHX38, DIDO1,
DIP2A, DNAJA3, DNAJC11, DNAJC9, DNHD1, DNM2, DNMT1, DPAGT1, DPH1, DRC2, DRG2, DUS1L, E2F4, EDC4, EED, EFTUD2, EHMT1, EIF2B4, EIF2B5, EML3, ENTPD4, ENTR1, EP400, ESR2, EWSR1,
EZH2, FARP2, FBXO22, FBXW8, FHIP2B, FMNL3, FNBP4, FTSJ1, FUS, FYRD1, GABRR2, GAK, GCN1, GGA3, GLCCI1, GMPPA, GOLGA3, GON4L, GPAT4, GPATCH1, GPC2, GRIPAP1, GRK2, GTF3C2, GTPBP3,
HARS1, HDAC4, HGS, HMGXB3, HNRNPA3, HNRNPH1, HTT, HYPK, IKBKB, ILF3, ILKAP, INPP5E, INTS10, IQCB1, IRF4, IRF9, JAK3, KDM2A, KDM5C, KHNYN, KLHDC4, KLHL17, KLHL6, KMT2B, KMT2D,
KRI1, LAT, LENG8, LRCH4, LRRK1, LSM8, LTO1, LUC7L, MAML1, MAN2C1, MAP2K7, MAPK8IP3, MAPKAPK5, MAPKBP1, MBD1, MCM3AP, MDM4, MDN1, MED15, MED24, METTL17, METTL3, MINK1, MLLT6, MMS19,
MOGS, MPRIP, MRPS25, MRRF, MSH5, MSL3, MSTO1, MTA1, MTA2, MTG1, MYBBP1A, MYH3, MYO19, MYO9B, NAA25, NAA40, NAT10, NAT9, NDOR1, NDST2, NELFCD, NEURL4, NFATC2IP, NOL6, NOM1,
NOP2, NPIPB11, NPIPB4, NPIPB5, NSUN2, NUP188, NUP205, NUP85, ODF2, OGFOD2, P2RY11, P3H1, PAXBP1, PAXIP1, PCGF3, PCNT, PCSK7, PDCD11, PDCD6, PDXDC1, PELP1, PEX26, PFAS, PGS1, PHF12,
PHF8, PHRF1, PHYH, PIGL, PLEKHN1, PLXNA1, PNN, POGLUT1, POLG, POLG2, POLR3A, POLR3E, POM121, POM121C, POMT2, POU5F1, PPP6R2, PRDM10, PRICKLE3, PROSER3, PRP4K, PTPN2, PTPN23, PUS1, QRICH1,
QSOX2, RAB6A, RAD54L2, RASA3, RBM19, RBM28, RCC2, RER1, RGL4, RNF166, RNPS1, RRBP1, RRP1, RSAD1, RTEL1, RTEL1-TNFRSF6B, RUBCN, SAFB, SARS2, SCAF4, SCLY, SEC61A2, SELENOI, SENP5, SETD5,
SETD6, SETDB1, SF1, SFI1, SFPQ, SFSWAP, SH3BP2, SKIC2, SLC17A9, SLC25A37, SLC5A6, SLC60A2, SLTM, SMG5, SMPD4, SNAPC4, SNRPA1, SPATS2, SPG7, SPRED3, SRCAP, SREK1, SRRM2, SRRT, SRSF2,
SRSF9, SS18L1, STAT2, STK11IP, STRADA, SUGP2, SYVN1, SZT2, TAF1C, TAF4, TAOK2, TBC1D10B, TCERG1, TCF3, TCHP, TCIRG1, TCOF1, TDG, TENT4A, TEP1, TEPSIN, TMEM138, TNPO2, TRABD, TRAF3,
TRAP1, TRIM27, TRMU, TRPC4AP, TRRAP, TTF2, TTLL4, TUBGCP4, TUBGCP6, TYK2, U2AF2, UBAP1L, UBE2G2, UBE2O, UFD1, UHRF2, URB1, USF1, USP48, UVSSA, VPS16, VPS53, WDR4, WDR55, WDR6,
WDR73, WDR75, WDR90, WRAP73, XPO5, XPO6, ZBTB17, ZBTB40, ZBTB5, ZC3H11A, ZC3H18, ZCCHC8, ZFYVE27, ZGPAT, ZGRF1, ZNF202, ZNF207, ZNF276, ZNF316, ZNF333, ZNF335, ZNF556, ZNF655, ZNF700, ZNF783,
ZNG1A, ZNG1C, ZSWIM8
